Gene set: LINC00538
Species: Homo sapiens
Database: Enrichr library lncHUB lncRNA Co-Expression
Set type: genes whose expression correlates most with the named gene across public RNA-seq samples
Resource: https://amp.pharm.mssm.edu/lnchub/

Genes (100):
A1BG, A1CF, AADAC, ABCB4, ABCC6, ABCG5, ABCG8, ADH1A, ADH6, AGMO, AGT, AGXT, ALAD, ALB, ALDH5A1, AMBP, AMDHD1, ANGPTL3, APCS, APOB, APOH, ASAH2B, ASGR1, ASGR2, C2orf72,
C4BPB, C5, C8A, C8B, C8G, CDO1, CFHR1, CFHR2, CPB2, CPN2, CREB3L3, CYP2C9, F10, F11, F12, F13B, F2, F5, F7, F9, G6PC1, GC, GJB1, HAO1, HJV,
HPX, INHBC, ITIH1, ITIH2, ITIH3, ITIH4, KLKB1, KNG1, MASP2, MAT1A, MLXIPL, MST1, NADK2, NR5A2, NUDT7, ONECUT1, OTC, PAH, PAQR9, PIPOX, PLA2G12B, PLG, PLGLB1, PON1, PROC,
PROX1, RBP4, RGN, SARDH, SEC14L4, SEC16B, SERPINA10, SERPINC1, SERPIND1, SERPINF2, SLC13A5, SLC22A9, SLC25A15, SLC2A2, SLC30A10, SLC38A3, SLC38A4, SLCO1B1, SMLR1, TF, TFR2, TLCD4, TTPA, UPB1, VTN
